Panel: Mendeliome (part 12 of 24)
Species: Homo sapiens
Database: PanelApp Australia gene panels (green: diagnostic grade; amber: borderline; red: low evidence)
Description: This panel was developed and is maintained by VCGS, and contains genes currently associated with Mendelian gene disorders. This excludes genes listed in the Incidentalome. It is a consensus panel used by RMH.

Genes on the panel, continued:
- GSN (gelsolin): green, (both monoallelic and biallelic (but biallelic mutations cause a more severe disease form); Amyloidosis, Finnish type, MIM# 105120) PMID:2176164 PMID:28139293
- POLR2C (RNA polymerase II subunit C): amber, (monoallelic; Primary ovarian insufficiency MONDO:0005387, POLR2C-related) PMID:34794894 PMID:29367954
- VPS53: green, (biallelic; Pontocerebellar hypoplasia, type 2E, OMIM #615851) PMID:24577744 PMID:12920088
- ERGIC1 (endoplasmic reticulum-golgi intermediate compartment 1): green, (biallelic; Arthrogryposis multiplex congenita 2, neurogenic type; OMIM # 208100) PMID:28317099 PMID:34037256
- EEF1B2: green, (biallelic; neurodevelopmental disorder MONDO:0700092; non-syndromic ID and seizures) PMID:31845318 PMID:21937992
- TBX15: green, (both monoallelic and biallelic; Cousin syndrome, MIM# 260660; Cleft palate, MONDO:0016064, TBX15-related) PMID:19068278 PMID:24039145
- BSCL2: green, (both monoallelic and biallelic; Neuropathy, distal hereditary motor, type VC, MIM# 619112; Encephalopathy, progressive, with or without lipodystrophy, MIM#615924) PMID:14981520 PMID:15732094
- CD3E: green, (biallelic; Immunodeficiency 18 MIM# 615615) PMID:5546002 PMID:28597365
- BDNF: amber, (monoallelic; Obesity disorder, MONDO:0011122, BDNF-related) PMID:41680086 PMID:37329217
- THPO: green, (both monoallelic and biallelic; Thrombocythemia 1, MIM# 187950; Thrombocytopenia 9, MIM# 620478) PMID:9425899 PMID:10583217
- MYC: red, (other; Burkitt lymphoma, somatic, MIM# 113970)
- ABCB1: red, (monoallelic; {Inflammatory bowel disease 13} 612244) PMID:14610718
- RAF1: green, (monoallelic; Noonan syndrome 5, MIM# 611553; Cardiomyopathy, dilated, 1NN, MIM# 615916) PMID:17603483 PMID:17603482
- INSR: green, (both monoallelic and biallelic; Hyperinsulinemic hypoglycemia, familial, 5, MIM# 609968; Donohue syndrome MIM#246200) PMID:34965699
- DOCK11: green, (x-linked; Autoimmune disease with immune dysregulation, X-linked (ADMIDX), MIM#301109) PMID:36952639
- RAC2: green, (both monoallelic and biallelic; Immunodeficiency 73A with defective neutrophil chemotaxix and leukocytosis MIM# 608203; Immunodeficiency 73C with defective neutrophil chemotaxis and hypogammag) PMID:21167572 PMID:10758162
- CYC1: green, (biallelic; Mitochondrial complex III deficiency, nuclear type 6 MIM#615453) PMID:23910460 PMID:34252606
- IFT80: green, (biallelic; Short-rib thoracic dysplasia 2 with or without polydactyly, MIM# 611263; MONDO:0012644) PMID:17468754 PMID:19648123
- SCYL2: green, (biallelic; Arthrogryposis multiplex congenita (AMC); Zain syndrome) PMID:31960134 PMID:26203146
- ZNF408: green, (both monoallelic and biallelic; Exudative vitreoretinopathy 6, MIM# 616468; Retinitis pigmentosa 72, MIM# 616469) PMID:23716654 PMID:32530348
- BRD4: green, (monoallelic; Cornelia de Lange syndrome 6, MIM# 620568) PMID:29379197 PMID:30302754
- TRAK1: green, (biallelic; Developmental and epileptic encephalopathy 68, MIM# 618201) PMID:28940097 PMID:28364549
- LCAT: green, (biallelic; Norum disease MIM#245900; Fish-Eye disease, MIM# 136120) PMID:30720493 PMID:6624548
- QRICH1: green, (monoallelic; Ververi-Brady syndrome, MIM#617982) PMID:28692176 PMID:30281152
- FPR1: red, (unknown; Periodontitis) PMID:29105764 PMID:28371599
- KBTBD2: green, (biallelic; neurodevelopmental disorder MONDO:0700092, KBTBD2-related) PMID:39313616
- SNF8: green, (biallelic; Developmental and epileptic encephalopathy 115, MIM#620783; Neurodevelopmental disorder plus optic atrophy, MIM# 620784) PMID:38423010
- WASF1 (WASP family member 1): green, (monoallelic; Neurodevelopmental disorder with absent language and variable seizures , MIM#618707) PMID:29961568 PMID:34845217
- ZNF423: amber, (both monoallelic and biallelic; Joubert syndrome 19, OMIM# 614844) PMID:22863007
- SMC1A: green, (x-linked; Cornelia de Lange syndrome 2, MIM# 300590; Epileptic encephalopathy, early infantile, 85, with or without midline brain defects, MIM# 301044) PMID:17273969 PMID:22106055
- SUMO1: red, (unknown; Cleft lip and palate) PMID:25111678 PMID:18983974
- AGXT: green, (biallelic; Hyperoxaluria, primary, type 1, MIM# 259900; MONDO:0009823) PMID:2039493 PMID:19479957
- CDK5: green, (biallelic; Lissencephaly 7 with cerebellar hypoplasia, MIM# 616342) PMID:25560765 PMID:32273484
- TECTA: green, (both monoallelic and biallelic; Deafness, autosomal recessive 21 603629; Deafness, autosomal dominant 8/12 601543) PMID:22718023 PMID:17136632
- ALDH5A1: green, (biallelic; Succinic semialdehyde dehydrogenase deficiency, MIM# 271980) PMID:9683595 PMID:14635103
- ARL3: green, (both monoallelic and biallelic; Joubert syndrome 35 MIM#618161; Retinitis pigmentosa 83 MIM#618173) PMID:30269812 PMID:16565502
- IL36RN: green, (both monoallelic and biallelic; Psoriasis 14, pustular, MIM# 614204; Autoinflammatory syndrome, MONDO:0019751, IL36RN-related) PMID:21848462 PMID:21839423
- ADAM9 (ADAM metallopeptidase domain 9): green, (biallelic; Cone-rod dystrophy 9 MIM#612775) PMID:19409519
- TBC1D1: green, (monoallelic; CAKUT; Non-syndromic renal or urinary tract malformation, MONDO:0019720) PMID:26572137
- ABCG8: green, (biallelic; Sitosterolemia 1, MIM#210250) PMID:11099417
- CYP7B1: green, (biallelic; Bile acid synthesis defect, congenital, 3 MIM#613812; Spastic paraplegia 5A, autosomal recessive MIM#270800) PMID:9802883 PMID:18252231
- KCNJ4: green, (monoallelic; Neurodevelopmental disorder, MONDO:0700092, KCNJ4-related) PMID:41830586
- NPRL2: green, (monoallelic; Epilepsy, familial focal, with variable foci 2, MIM#	617116; focal seizures) PMID:26505888 PMID:27173016
- SH3BP4 (SH3 domain binding protein 4): red, (monoallelic; Peripheral neuropathy, MONDO:0005244) PMID:24627108
- GLTP: green, (biallelic; Ichthyosis, MONDO:0019269; Epidermal  differentiation disorder) PMID:41642656
- LAMP3: green, (biallelic; Interstitial lung disease, MONDO:0015925, LAMP3-related) PMID:40023045 PMID:34161347
- TNFRSF11B: green, (both monoallelic and biallelic; juvenile Paget disease MONDO:0009394; chondrocalcinosis 1 MONDO:0010917) PMID:14672344 PMID:24743232
- DLD: green, (biallelic; Dihydrolipoamide dehydrogenase deficiency MIM#246900) PMID:3769994 PMID:8506365
- KRT6A: green, (monoallelic; Pachyonychia congenita 3 (MIM#615726)) PMID:21326300
- MTM1: green, (x-linked; Myopathy, centronuclear, X-linked, MIM# 310400) PMID:10790201
- SUPT4H1: red, (biallelic; Syndromic disease, MONDO:0002254, SUPT4H1-related) PMID:41842694
- TEK: green, (monoallelic; Glaucoma 3, primary congenital, E, MIM# 617272; Venous malformations, multiple cutaneous and mucosal, MIM# 600195) PMID:27270174 PMID:19888299
- EIF2AK2: green, (monoallelic; Intellectual disability; white matter abnormalities) PMID:32197074 PMID:33866603
- NDUFA1: green, (x-linked; Mitochondrial complex I deficiency, nuclear type 12 MIM#301020) PMID:29506883 PMID:19185523
- CRYGC: green, (monoallelic; Cataract 2, multiple types, MIM# 604307) PMID:10521291 PMID:10914683
- POC1B: green, (biallelic; Cone-rod dystrophy 20 (MIM#615973)) PMID:25018096 PMID:24945461
- GHRHR: green, (biallelic; Growth hormone deficiency, isolated, type IV, MIM# 618157) PMID:8528260 PMID:10084571
- RPGRIP1L: green, (biallelic; Joubert syndrome 7, MIM# 611560; Meckel syndrome 5, MIM# 611561) PMID:17558409 PMID:17558407
- RNF216: green, (biallelic; Cerebellar ataxia-hypogonadism syndrome, MONDO:0008935) PMID:25841028 PMID:23656588
- KCTD7: green, (biallelic; Epilepsy, progressive myoclonic 3, with or without intracellular inclusions (MIM#611726)) PMID:22693283 PMID:22748208
- COL13A1: green, (biallelic; Myasthenic syndrome, congenital, 19 (OMIM #616720)) PMID:31081514 PMID:28369367
- OXGR1: amber, (monoallelic; Nephrolithiasis, calcium oxalate, 2, with nephrocalcinosis, MIM# 620374) PMID:36571463
- WDR45: green, (monoallelic; Neurodegeneration with brain iron accumulation 5	300894; Rett syndrome) PMID:30842224
- NKX2-6: green, (biallelic; Conotruncal heart malformations - MIM#217095; Persistent truncus arteriosus - MIM#217095) PMID:24421281 PMID:15649947
- CEP250: green, (biallelic; Cone-rod dystrophy and hearing loss 2, MIM# 618358) PMID:24780881 PMID:29718797
- KLK15: red, (monoallelic; hypermobile Ehlers-Danlos syndrome MONDO:0007523) PMID:40949095
- KIF21A: green, (both monoallelic and biallelic; Fibrosis of extraocular muscles, congenital, 1/3B, MIM#135700; Arthrogryposis multiplex congenita, MONDO:0015168, KIF21A-related) PMID:15621876 PMID:15223798
- PLOD1: green, (biallelic; Ehlers-Danlos syndrome, kyphoscoliotic type, 1, MIM## 225400) PMID:28306225
- DNAJB2: green, (biallelic; Neuronopathy, distal hereditary motor, autosomal recessive 5 (MIM#614881)) PMID:22522442 PMID:25274842
- ASB10: red, (monoallelic; Glaucoma 1, open angle, F MIM#603383) PMID:22156576
- IFNGR2: green, (biallelic; Immunodeficiency 28, mycobacteriosis, MIM# 614889) PMID:15924140 PMID:18625743
- MC1R: amber, (biallelic; {Albinism, oculocutaneous, type II, modifier of}, MIM# 203200) PMID:12876664
- UNC119: amber, (monoallelic; Cone-rod dystrophy 24, MIM# 620342; Immunodeficiency 13 MIM#615518) PMID:11006213 PMID:23563732
- RABL2A (RAB, member of RAS oncogene family like 2A): red, (monoallelic; Infertility disorder, MONDO:0005047, RABL2A-related) PMID:33075816 PMID:24825419
- TNRC6A: red, (monoallelic; ?Epilepsy, familial adult myoclonic, 6 MIM#618074) PMID:33040085
- NAA60: green, (biallelic; Basal ganglia calcification, idiopathic, 9, autosomal recessive, MIM# 620786)
- RBM10 (RNA binding motif protein 10): green, (x-linked; TARP syndrome, MIM# 311900) PMID:20451169 PMID:24259342
- DHH: green, (biallelic; 46,XY gonadal dysgenesis-motor and sensory neuropathy syndrome, MONDO:0011766) PMID:31018998 PMID:29471294
- ZNF592: red, (biallelic; SPINOCEREBELLAR ATAXIA, AUTOSOMAL RECESSIVE 5) PMID:20531441 PMID:26123727
- LRPAP1: green, (biallelic; myopia 23, autosomal recessive MONDO:0014183) PMID:23830514 PMID:25525168
- CLEC7A: red, (monoallelic; {Aspergillosis, susceptibility to} MIM#614079; candidiasis, familial, 4, autosomal recessive MIM#613108) PMID:19864674 PMID:20807886
- CCDC93: red, (biallelic; Ritscher-Schinzel syndrome, MONDO:0019078, CCDC93-related)
- ISCA1 (iron-sulfur cluster assembly 1): green, (biallelic; Multiple mitochondrial dysfunctions syndrome 5, MIM#	617613) PMID:28356563 PMID:32092383
- KRT8: red, (monoallelic; Cirrhosis, cryptogenic, MIM#	215600) PMID:15235035 PMID:11372009
- TOM1: amber, (monoallelic; Immunodeficiency 85 and autoimmunity, MIM# 619510) PMID:31263572 PMID:40936361
- RECQL4: green, (biallelic; Baller-Gerold syndrome, MIM# 218600; RAPADILINO syndrome, MIM# 266280) PMID:35025765
- UFM1: green, (biallelic; Leukodystrophy, hypomyelinating, 14, MIM# 617899) PMID:28931644 PMID:29868776
- GH1: green, (both monoallelic and biallelic; Growth hormone deficiency, isolated, type IA, MIM# 262400; Growth hormone deficiency, isolated, type II, MIM# 173100) PMID:2840669 PMID:1603635
- TAF4B: red, (biallelic; spermatogenic failure MONDO:0004983) PMID:24431330 PMID:15774719
- SAMHD1: green, (biallelic; Aicardi-Goutieres syndrome 5, MIM# 612952) PMID:19525956 PMID:21102625
- FKBP8 (FKBP prolyl isomerase 8): amber, (monoallelic; spina bifida HP:0002414) PMID:32969478
- DKC1: green, (x-linked; Dyskeratosis congenita, X-linked 305000; Hoyeraal-Hreidarsson Syndrome) PMID:31269755 PMID:26951492
- HGD: green, (biallelic; Alkaptonuria MIM#203500; Disorders of phenylalanine or tyrosine metabolism) PMID:8782815 PMID:27604308
- DNAH2 (dynein axonemal heavy chain 2): green, (biallelic; Spermatogenic failure 45, MIM#	619094) PMID:30811583
- SMPX: green, (x-linked; Deafness, X-linked 4, MIM# 300066; Myopathy, distal, 7, adult-onset, X-linked, MIM# 301075) PMID:21549342 PMID:21549336
- FGF14: green, (monoallelic; Spinocerebellar ataxia 27, MIM# 609307; Vestibulocerebellar disorder with predominant ocular signs, MIM# 193003) PMID:12123606 PMID:12489043
- DYNC2I1 (dynein 2 intermediate chain 1): green, (biallelic; Short-rib thoracic dysplasia 8 with or without polydactyly, MIM# 615503; Retinitis pigmentosa) PMID:23910462 PMID:29271569
- AGPAT3 (1-acylglycerol-3-phosphate O-acyltransferase 3): amber, (biallelic; Neurodevelopmental disorder (MONDO#0700092), AGPAT3-related) PMID:37821758
- STAMBP: green, (biallelic; Microcephaly-capillary malformation syndrome, MIM# 614261; MONDO:0013659) PMID:23542699 PMID:31638258
- CACNA1H: green, (monoallelic; Hyperaldosteronism, familial, type IV MIM#617027; MONDO:0014875) PMID:27729216 PMID:25907736
- WDR81: green, (biallelic; Cerebellar ataxia, mental retardation, and dysequilibrium syndrome 2, 610185; Hydrocephalus, congenital, 3, with brain anomalies, 617967) PMID:21885617 PMID:28556411
- ALDH3A2: green, (biallelic; Sjogren-Larsson syndrome MIM#270200; spasticity) PMID:31273323
- NR6A1: green, (monoallelic; Oculovertebral syndrome, MIM# 621277) PMID:39606382 PMID:40774958
- COX6A1: green, (biallelic; Charcot Marie Tooth disease, recessive intermediate D, MIM# 616039; MONDO:0014467) PMID:25152455 PMID:26302975
- SPATA22: green, (biallelic; Spermatogenic failure 96, MIM#621001; Premature ovarian failure 25, MIM#621002) PMID:34392356 PMID:35413094
- IL6ST: green, (both monoallelic and biallelic; Hyper-IgE recurrent infection syndrome 4, autosomal recessive, MIM# 618523; Stuve-Wiedemann syndrome 2, MIM# 619751: skeletal dysplasia, neonatal lung dysfuncti) PMID:28747427 PMID:30309848
- TDRD7: green, (biallelic; Cataract 36,	613887; glaucoma) PMID:28837160 PMID:21436445
- SULT2B1: green, (biallelic; Ichthyosis, congenital, autosomal recessive 14, MIM# 617571) PMID:28575648
- COL9A1: green, (biallelic; Stickler syndrome, type IV, MIM# 614134) PMID:16909383 PMID:21421862
- EGLN1 (egl-9 family hypoxia inducible factor 1): green, (monoallelic; Erythrocytosis, familial, 3, MIM# 609820) PMID:19092153 PMID:16407130
- MUSK: green, (biallelic; Fetal akinesia deformation sequence 1, MIM# 208150; MONDO:0100101) PMID:25537362 PMID:25612909
- MMADHC: green, (biallelic; Homocystinuria, cblD type, variant 1 MIM#277410; Methylmalonic aciduria and homocystinuria, cblD type MIM#277410) PMID:27604308 PMID:18385497
- ZSWIM6 (zinc finger SWIM-type containing 6): green, (monoallelic; Neurodevelopmental disorder with movement abnormalities, abnormal gait, and autistic features, MIM# 617865; Acromelic frontonasal dysostosis, MIM# 603671) PMID:29198722 PMID:25105228
- TNFSF9 (TNF superfamily member 9): red, (biallelic; Hereditary susceptibility to infections, MONDO:0015979, TNFSF9-related) PMID:35657354
- IRF3: amber, (monoallelic; {Encephalopathy, acute, infection-induced (herpes-specific), susceptibility to, 7}, MIM# 616532) PMID:32972995 PMID:38665565
- PPP3CA: green, (monoallelic; Developmental and epileptic encephalopathy 91, MIM#617711; Arthrogryposis, cleft palate, craniosynostosis and impaired intellectual development, MIM#618265) PMID:29432562 PMID:32593294
- SNRNP200: green, (both monoallelic and biallelic; Retinitis pigmentosa 33 (MIM# 610359)) PMID:31260034 PMID:29320387
- ZNHIT3: green, (biallelic; PEHO syndrome, MIM# 260565) PMID:28335020 PMID:28335020
- KIAA0586: green, (biallelic; Joubert syndrome 23, MIM# 616490; Short-rib thoracic dysplasia 14 with polydactyly, MIM# 616546) PMID:26096313 PMID:26166481
- THOC6: green, (biallelic; Beaulieu-Boycott-Innes syndrome, MIM# 613680) PMID:23621916 PMID:26739162
- MAEA: green, (monoallelic; Neurodevelopmental disorder, MONDO:0700092, MAEA-related) PMID:40880485 PMID:41420108
- SLC9A7 (solute carrier family 9 member A7): amber, (x-linked; Intellectual developmental disorder, X-linked 108; OMIM #301024) PMID:30335141
- KRT2: green, (monoallelic; Superficial epidermolytic ichthyosis (SEI) (MIM#146800)) PMID:26581228 PMID:22612346
- PPM1D: green, (monoallelic; Jansen de Vries syndrome, MIM #617450) PMID:28343630 PMID:31916397
- ADAM10: green, (monoallelic; reticulate acropigmentation of Kitamura	MONDO:0014234) PMID:23666529 PMID:30488468
- RREB1: green, (monoallelic; Rasopathy, MONDO:0021060, RREB1-related) PMID:32938917 PMID:38332451
- TLK2: green, (both monoallelic and biallelic (but biallelic mutations cause a more severe disease form); Intellectual disability, MIM 618050; Neurodevelopmental disease) PMID:29861108 PMID:29942082
- OTUD7A (OTU deubiquitinase 7A): green, (biallelic; Neurodevelopmental disorder with hypotonia and seizures, MIM# 620790) PMID:31997314 PMID:29395075
- DYNC2LI1: green, (biallelic; Short-rib thoracic dysplasia 15 with polydactyly (MIM#617088)) PMID:33030252
- PKD1L1: green, (biallelic; Heterotaxy, visceral, 8, autosomal (MIM#617205)) PMID:27616478 PMID:30664273
- FBXO43: green, (biallelic; Oocyte/zygote/embryo maturation arrest 12, MIM# 619697; Spermatogenic failure 64, MIM# 619696) PMID:34052850 PMID:30878252
- VDR: green, (biallelic; Rickets, vitamin D-resistant, type IIA, MIM# 277440) PMID:2849209 PMID:9005998
- SYNE2: red, (both monoallelic and biallelic; Emery-Dreifuss muscular dystrophy 5, autosomal dominant MIM#612999; Neurodevelopmental disorder, MONDO:0700092, SYNE2 related) PMID:32184094 PMID:17761684
- SFTPD: red, (unknown; Interstitial lung disease) PMID:9751757
- PHOX2A: green, (biallelic; Fibrosis of extraocular muscles, congenital, 2 602078) PMID:11600883 PMID:18323871
- YME1L1: amber, (biallelic; Optic atrophy 11, MIM#617302; Mitochondrial disease, MONDO:0044970, YME1L1-related) PMID:30544562 PMID:27495975
- MOS: green, (biallelic; Infertility disorder, MONDO:0005047, MOS-related; Early embryonic arrest and fragmentation)
- HSPD1: green, (both monoallelic and biallelic; Leukodystrophy, hypomyelinating, 4, MIM# 612233; Spastic paraplegia 13, autosomal dominant, MIM# 605280) PMID:18571143 PMID:27405012
- COX4I1: green, (biallelic; Mitochondrial complex IV deficiency, nuclear type 16, MIM#619060) PMID:28766551 PMID:22592081
- RPL23: red, (monoallelic; Osteosarcoma, soft tissue sarcomas; Diamond Blackfan Anemia) PMID:28297620
- AQP3: amber, (biallelic; [Blood group GIL] MIM#607457) PMID:12239222
- PAICS: red, (biallelic; PAICS deficiency MONDO:0859003) PMID:31600779
- KAT5: green, (monoallelic; Neurodevelopmental disorder with dysmorphic facies, sleep disturbance, and brain abnormalities (NEDFASB), MIM#619103; Severe global developmental delay) PMID:32822602
- DARS1: green, (biallelic; Hypomyelination with brainstem and spinal cord involvement and leg spasticity, MIM# 615281) PMID:25527264 PMID:23643384
- EFNA4: red, (monoallelic; craniosynostosis MONDO:0015469) PMID:16540516 PMID:19201948
- PDCD6IP: green, (biallelic; Microcephaly 29, primary, autosomal recessive, MIM# 620047; Microcephaly) PMID:32286682
- GABRA5: green, (monoallelic; Epileptic encephalopathy, early infantile, 79; OMIM #618559) PMID:31056671 PMID:29961870
- HDAC6: red, (x-linked; chondrodysplasia MONDO:0022723) PMID:20181727
- RIMS1: green, (monoallelic; Cone-rod dystrophy 7 , MIM#603649; Autism MONDO:0005260) PMID:12659814 PMID:25284784
- PMPCA: green, (biallelic; Spinocerebellar ataxia, autosomal recessive 2, MIM# 213200) PMID:25808372 PMID:26657514
- CTC1: green, (biallelic; Cerebroretinal microangiopathy with calcifications and cysts, MIM# 612199) PMID:22267198 PMID:22387016
- MSX2: green, (monoallelic; Craniosynostosis 2 (MIM#604757); Parietal foramina 1 (MIM#168500)) PMID:23949913 PMID:27884935
- MAT2A: amber, (monoallelic; Thoracic aortic aneurysm) PMID:30071989 PMID:25557781
- ZAP70: green, (biallelic; Immunodeficiency 48, MIM# 269840; Autoimmune disease, multisystem, infantile-onset, 2, MIM# 617006) PMID:8124727 PMID:8202712
- HNRNPA1: green, (monoallelic; Amyotrophic lateral sclerosis 20 MIM#615426) PMID:23455423 PMID:34291734
- UBE2T: green, (biallelic; Fanconi anemia, complementation group T, MIM# 616435) PMID:26046368
- TBC1D2B: green, (biallelic; Neurodevelopmental disorder with seizures and gingival overgrowth (NEDSGO), MIM#619323; Global developmental delay) PMID:32623794
- RPS15: red, (monoallelic; Diamond-Blackfan anaemia, MONDO:0015253, RPS15-related) PMID:19061985
- AIRIM: green, (biallelic; Neurodevelopmental disorder, MONDO:0700092, C1orf109-related) PMID:40760247
- ELMOD3: red, (both monoallelic and biallelic; Deafness, autosomal recessive 88, MIM# 615429; Deafness, autosomal dominant 81, MIM# 619500) PMID:24039609 PMID:31628468
- SERPINA11 (serpin family A member 11): red, (biallelic; pericardial effusion; pleural effusion) PMID:38831697
- FGFR1: green, (both monoallelic and biallelic; Encephalocraniocutaneous lipomatosis, somatic mosaic 613001; Hartsfield syndrome 615465) PMID:18034870 PMID:23812909
- MTAP: amber, (monoallelic; Diaphyseal medullary stenosis with malignant fibrous histiocytoma, MIM# 112250) PMID:22464254
- LARP7: green, (biallelic; Alazami syndrome, MIM# 615071; Microcephalic primordial dwarfism, Alazami type MONDO:0014031) PMID:22865833 PMID:21937992
- ARHGEF2: red, (biallelic; neurodevelopmental disorder with midbrain and hindbrain malformations MONDO:0056797) PMID:28453519
- PIGA: green, (x-linked; Multiple congenital anomalies-hypotonia-seizures syndrome 2, MIM# 300868, MONDO:0010466; Neurodevelopmental disorder with epilepsy and haemochromatosis, MIM# 30) PMID:22305531 PMID:24357517
- KIF22: green, (both monoallelic and biallelic; Spondyloepimetaphyseal dysplasia with joint laxity, type 2 MIM#603546) PMID:22152677 PMID:22152678
- SLC25A12: green, (biallelic; Developmental and epileptic encephalopathy 39, MIM# 612949) PMID:19641205 PMID:24515575
- RNASET2: green, (biallelic; Leukoencephalopathy, cystic, without megalencephaly MIM#612951) PMID:31349848 PMID:19525954
- CCDC82 (coiled-coil domain containing 82): green, (biallelic; Neurodevelopmental disorder, MONDO:0700092, CCDC82-related) PMID:35373332 PMID:35118659
- HJV: green, (biallelic; Hemochromatosis, type 2A, MIM# 602390)
- NUDT2: green, (biallelic; Muscular hypotonia; Global developmental delay) PMID:27431290 PMID:30059600
- YWHAG: green, (monoallelic; Developmental and epileptic encephalopathy 56, (MIMI#617665)) PMID:33393734 PMID:33590706
- CLP1: green, (biallelic; Pontocerebellar hypoplasia type 10, MIM# 615803) PMID:24766809 PMID:29307788
- RABGAP1: green, (biallelic; Neurodevelopmental disorder, RABGAP1-related,MONDO:0700092) PMID:36083289
- ADD1: amber, (both monoallelic and biallelic (but biallelic mutations cause a more severe disease form); Neurodevelopmental disorder MONDO:0700092, ADD1-related)
- COL4A6: green, (x-linked; Deafness, X-linked 6 MIM#300914) PMID:23714752 PMID:12784310
- SPAST: green, (both monoallelic and biallelic; Spastic paraplegia 4, autosomal dominant (MIM#182601), AD; Cerebral Palsy MONDO:0006497, SPAST-related, AR) PMID:30476002 PMID:30006150
- CNTN3: red, (biallelic; Neurodevelopmental disorder, MONDO:0700092, CNTN3-related) PMID:28600779
- MNX1: green, (both monoallelic and biallelic; Currarino syndrome, MIM# 176450; Permanent neonatal diabetes mellitus, MONDO:0100164, MNX1-related) PMID:32571425 PMID:33836786
- CAV3: green, (monoallelic; Myopathy, distal, Tateyama type MIM#614321; Rippling muscle disease 2 MIM#606072) PMID:32004987 PMID:28807458
- KIDINS220: green, (both monoallelic and biallelic; Spastic paraplegia, intellectual disability, nystagmus, and obesity, MIM# 617296; Ventriculomegaly and arthrogryposis, MIM# 619501) PMID:33205811 PMID:28934391
- ODAPH: green, (biallelic; Amelogenesis imperfecta, type IIA4, MIM# 614832) PMID:22901946 PMID:27558265
- IRAK4: green, (biallelic; Immunodeficiency 67, MIM# 607676) PMID:26825884 PMID:17878374
- GSDME: green, (monoallelic; Deafness, autosomal dominant 5, MIM# 600994) PMID:9771715 PMID:14676472
- NDUFA5: green, (biallelic; Mitochondrial disease, MONDO:0044970, NDUFA5-related) PMID:41916321
- CD274: amber, (biallelic; Autoimmune disease, multisystem, infantile-onset, 5, MIM# 621235) PMID:38634869
- SPTLC1: green, (monoallelic; Juvenile amyotrophic lateral sclerosis-27, MIM#620285; Neuropathy, hereditary sensory and autonomic, type IA, MIM# 162400) PMID:27604308 PMID:20097765
- RPH3A: green, (monoallelic; Neurodevelopmental disorder (MONDO#0700092), RPH3A-related) PMID:37403762 PMID:29441694
- WNK4: green, (monoallelic; Pseudohypoaldosteronism, type IIB, MIM# 614491) PMID:22266938 PMID:31044551
- ZNF865: amber, (monoallelic; ZNF865 associated neurodevelopmental disorder MONDO:0700092) PMID:40936200
- COG5: green, (biallelic; Congenital disorder of glycosylation, type IIi, MIM# 613612) PMID:23228021 PMID:31572517
- ZMYND15: green, (biallelic; Severe oligozoospermia) PMID:24431330 PMID:33169450
- CHP1: green, (biallelic; Spastic ataxia 9, autosomal recessive, MIM #618438) PMID:29379881 PMID:32787936
- CEP83: green, (biallelic; Nephronophthisis 18, MIM# 615862; MONDO:0014374) PMID:24882706 PMID:33938610
- FOXP3: green, (x-linked; Immunodysregulation, polyendocrinopathy, and enteropathy, X-linked, 304790) PMID:11295725 PMID:11137993
- CD8A: amber, (biallelic; CD8 deficiency, familial, MIM# 608957) PMID:11435463 PMID:17658607
- COL6A1: green, (both monoallelic and biallelic (but biallelic mutations cause a more severe disease form); Bethlem myopathy MIM#158810; Ullrich congenital muscular dystrophy MIM#254090) PMID:20301676 PMID:25535305
- BBS4: green, (biallelic; Bardet-Biedl syndrome 4, MIM#615982; MONDO:0014433) PMID:12016587 PMID:11381270
- EBF3: green, (monoallelic; Hypotonia, ataxia, and delayed development syndrome, MIM# 617330) PMID:28017373 PMID:28017372
- VIPAS39: green, (biallelic; Arthrogryposis, renal dysfunction, and cholestasis 2, MIM#613404) PMID:20190753 PMID:35151346
- SP110: green, (biallelic; Hepatic veno-occlusive disease with immunodeficiency MIM#235550; Hepatic veno-occlusive disease) PMID:20301448 PMID:31721003
- ROBO1: green, (both monoallelic and biallelic (but biallelic mutations cause a more severe disease form); Pituitary hormone deficiency, combined or isolated, 8, MIM# 620303; Nystagmus 8, congenital, autosomal recessive, MIM# 257400) PMID:28286008 PMID:30692597
- BMP10: amber, (monoallelic; Pulmonary arterial hypertension) PMID:30578383
- LEO1: green, (monoallelic; neurodevelopmental disorder MONDO:0700092, LEO-1 related) PMID:38965372
- GLRX: red, (unknown)
- TCN1 (transcobalamin 1): amber, (biallelic; transcobalamin I deficiency MONDO:0008659) PMID:29764838 PMID:19686235
- NIPBL: green, (monoallelic; Cornelia de Lange syndrome 1, MIM#122470)
- CLCA2: amber, (monoallelic; heart conduction disease MONDO:0000992) PMID:31326550
- PPARG: green, (monoallelic; Lipodystrophy, familial partial, type 3, MIM# 604367; MONDO:0011448) PMID:10622252 PMID:12453919
- PPFIA2: green, (monoallelic; Neurodevelopmental disorder, MONDO:0700092, PPFIA2 related) PMID:41044885
- RSPH3: green, (biallelic; Ciliary dyskinesia, primary, 32 MIM#616481) PMID:26073779
- MIR182: red, (unknown)
- TACR3: green, (biallelic; Hypogonadotropic hypogonadism 11 with or without anosmia, MIM# 614840) PMID:20332248 PMID:19079066
- FKBP4: amber, (biallelic; complex neurodevelopmental disorder MONDO:0100038)
- S1PR2: green, (biallelic; Deafness, autosomal recessive 68, MIM# 610419) PMID:26805784 PMID:29776397
- GPRC5B: green, (monoallelic; Megalencephalic leukoencephalopathy with subcortical cysts 3	620447) PMID:37143309
- GRIA1: green, (both monoallelic and biallelic; Intellectual developmental disorder, autosomal dominant 67, MIM# 619927; Intellectual developmental disorder, autosomal recessive 76, MIM# 619931) PMID:28628100 PMID:23033978
- SAMD9L (sterile alpha motif domain containing 9 like): green, (monoallelic; Ataxia-pancytopenia syndrome, MIM# 159550; Intellectual disability) PMID:27259050 PMID:30923096
- MED23: green, (biallelic; Intellectual developmental disorder, autosomal recessive 18, with or without epilepsy, MIM# 614249) PMID:21868677 PMID:25845469
- ANK1: green, (both monoallelic and biallelic (but biallelic mutations cause a more severe disease form); Spherocytosis, type 1 MIM#182900) PMID:8640229
- PRRX1: green, (monoallelic; Agnathia-otocephaly complex, MIM# 202650) PMID:21294718 PMID:22211708
- MRC2 (mannose receptor C-type 2): red, (monoallelic; Wolff-Parkinson-White syndrome - MONDO:0008685, MRC2-related)
- ST14 (ST14 transmembrane serine protease matriptase): green, (biallelic; Ichthyosis, congenital, autosomal recessive 11, MIM# MIM#602400) PMID:18843291 PMID:29611532
- PTGS1: amber, (biallelic; Platelet-type bleeding disorder 12 MONDO:0011588) PMID:32299908 PMID:11442478
- SERPINB6: green, (biallelic; Deafness, autosomal recessive 91, MIM# 613453) PMID:20451170 PMID:25719458
- TH (tyrosine hydroxylase): green, (biallelic; Segawa syndrome, recessive MIM#605407)
- SLC39A12 (solute carrier family 39 member 12): red, (biallelic; Retinitis pigmentosa, MONDO:0019200, SLC39A12-related)
- CEP112: green, (biallelic; Spermatogenic failure 44, MIM#619044; Acephalic spermatozoa) PMID:39349455 PMID:31654588
- FOLR1: green, (biallelic; Neurodegeneration due to cerebral folate transport deficiency, MIM# 613068) PMID:19732866 PMID:30420205
- NFE2L2: green, (monoallelic; Immunodeficiency, developmental delay, and hypohomocysteinemia, MIM#	617744; Recurrent respiratory and skin infection) PMID:29018201
- DPYSL5: green, (monoallelic; Ritscher-Schinzel syndrome 4, MIM# 619435; Neurodevelopmental disorder with corpus callosum agenesis and cerebellar abnormalities) PMID:33894126
- DLAT: green, (biallelic; Pyruvate dehydrogenase E2 deficiency MIM#245348) PMID:34138529
- NAXD: green, (biallelic; Encephalopathy, progressive, early-onset, with brain edema and/or leukoencephalopathy, 2 MIM#618321) PMID:30576410 PMID:31755961
- FOXI1: green, (both monoallelic and biallelic; autosomal recessive distal renal tubular acidosis MONDO:0018440; Hearing loss disorder, MONDO:0005365, FOXI1-related) PMID:41833579 PMID:27997596
- FOXH1: amber, (monoallelic; Congenital heart disease) PMID:18538293 PMID:19933292
- SUCO: green, (biallelic; Syndromic disease (MONDO:0002254), SUCO-related) PMID:29620724 PMID:20440000
- DYM: green, (biallelic; Smith-McCort dysplasia , MM#607326; Dyggve-Melchior-Clausen disease, MIM#223800) PMID:12491225 PMID:12554689
- LYRM4: amber, (biallelic; Combined oxidative phosphorylation deficiency 19, MIM# 615595) PMID:23814038 PMID:31497476
- BMP6: amber, (monoallelic; {Iron overload, susceptibility to} 620121) PMID:26582087 PMID:32464486
- TMEM126B: green, (biallelic; Mitochondrial complex I deficiency, nuclear type 29, MIM# 618250) PMID:27374774 PMID:27374773
- LSS: green, (biallelic; Cataract 44, OMIM #616509; Hypotrichosis 14, OMIM #618275) PMID:30723320
- DHX16: green, (monoallelic; Neuromuscular disease and ocular or auditory anomalies with or without seizures, MIM#	618733) PMID:31256877
- FTCD: green, (biallelic; Glutamate formiminotransferase deficiency MIM#229100; Disorders of histidine, tryptophan or lysine metabolism)
- MC4R: green, (both monoallelic and biallelic (but biallelic mutations cause a more severe disease form); {Obesity, resistence to (BMIQ20)} 618306; Obesity (BMIQ20) 618406 AD, AR) PMID:29970488
